# Regulation of toll-like receptor signaling pathway

Organism: Homo sapiens
Source: miEAA, miRPathDB WikiPathways mature

microRNAs (43):
hsa-miR-223-3p, hsa-miR-550a-3p, hsa-miR-126-3p, hsa-miR-8056, hsa-miR-29b-3p, hsa-miR-542-3p, hsa-miR-23a-3p, hsa-miR-450a-5p, hsa-miR-3178, hsa-miR-3134, hsa-miR-221-3p, hsa-miR-708-5p, hsa-miR-365a-3p, hsa-miR-138-5p, hsa-miR-7-5p, hsa-miR-139-5p, hsa-miR-887-3p, hsa-miR-224-5p, hsa-miR-451a, hsa-miR-155-5p, hsa-miR-146b-5p, hsa-miR-146a-5p, hsa-miR-29a-3p, hsa-miR-19a-3p, hsa-miR-296-5p,
hsa-miR-532-5p, hsa-miR-203a-3p, hsa-miR-9-3p, hsa-miR-6853-5p, hsa-miR-125a-5p, hsa-miR-30a-5p, hsa-miR-758-3p, hsa-miR-21-5p, hsa-miR-196b-5p, hsa-miR-23b-3p, hsa-miR-381-5p, hsa-miR-145-5p, hsa-miR-34a-5p, hsa-miR-892b, hsa-miR-4783-5p, hsa-miR-668-3p, hsa-miR-625-3p, hsa-miR-143-3p
